# GO0060346 bone trabecula formation

Organism: Rattus norvegicus
Source: miEAA, miRWalk GO mature

microRNAs (2):
- rno-miR-133a-3p
- rno-miR-29b-3p
